lysed spherical vegetative cell
Schizosaccharomyces pombe, PomBase single-locus phenotype annotations

A cell phenotype in which a spherical vegetative cell lyses, i.e. the plasma membrane ruptures and cytoplasm is lost.

Identifier: FYPO:0007293
Synonyms: inviable spherical vegetative cell with cell lysis
Parent terms: is a inviable spherical vegetative cell

Genes whose perturbation gives this phenotype (1):
- dri1 (RNA-binding protein involved in heterochromatin assembly Dri1): dri1delta (deletion, microscopy) PMID:33946513
